Organism: Danio rerio
Source: Gene Ontology annotations
Aspect: molecular function
Evidence codes: IBA biological aspect of ancestor; IEA electronic annotation; ISS sequence or structural similarity; NAS non-traceable author statement

Genes annotated directly (5):
- camsap1b (calmodulin regulated spectrin associated protein 1b): enables, IEA; ISS
- cfap157 (cilia and flagella associated protein 157): enables, ISS; IBA
- clasp2 (cytoplasmic linker associated protein 2): enables, ISS; IBA
- spast (spastin): enables, ISS; IEA
- spc24 (SPC24 component of NDC80 kinetochore complex): contributes to, IBA

Genes annotated directly: enables, IEA (71):
jakmip1 kif21b kif1b spag8 katnal1 kif1aa kif1ca kif16ba hook3 prc2 fmn2b kif9 kifl maptb camsap1a gas2l3 kif11 ift54 kif15 prc1b kif6 camsap2b cep350 kif20bb katnb1
map1sa gas2b saxo2 drc4 kif28 kif14 hook2 kif19 macf1a jakmip3 gas2l2 mapre3a camsap3 map10 kifc3 mapta mapre1b map4l katnbl1 katna1 jakmip2 si:dkey-26i13.8 macf1b si:cabz01066312.1 kif5bb
map1ab fmn1 mapre1a kifc1 fmn2a gas2a gas2l1 kif3ca kif26bb kif5ba si:ch211-257p13.3 si:ch73-375g18.1 dst kif5ab cenpf camsap2a mapre3b katnal2 kif13a kif26aa si:dkeyp-115e12.6

Genes annotated directly: enables, ISS (7):
- ndc80 (NDC80 kinetochore complex component)
- jmy (junction mediating and regulatory protein, p53 cofactor)
- nuf2 (UF2 component of NDC80 kinetochore complex)
- ska3 (spindle and kinetochore associated complex subunit 3)
- svbp (small vasohibin binding protein)
- gapdh (glyceraldehyde-3-phosphate dehydrogenase)
- arl3b (ARF like GTPase 3b)

Genes annotated directly: enables, IBA (44):
abraxas1, abraxas2, ccdc69, ccdc88b, ccdc88c, ccsapa, ccser2b, cgnb, cript, dnai7, dnm1b, dnm1l, fsd1, haus6, krit1, maco1a, maco1b, map9, mid2, mtcl1, mtus1a, mxa, mxb, mxc, mxd,
mxe, mxf, mxg, nusap1, opa1, reep1, reep2, reep3b, rmdn3, si:busm1-105l16.2, si:ch211-163b2.4, si:ch211-197l9.2, si:dkey-12h9.6, si:dkey-88n24.5, spire1a, spire2, tpgs1, znf207a, znf207b

Genes annotated directly: enables, IEA; IBA (35):
apc2, ccdc181, cenpe, cep57l1, hook1, kif13ba, kif13bb, kif16bb, kif17, kif1ab, kif20a, kif20ba, kif21a, kif22, kif23, kif25, kif26ab, kif26ba, kif2a, kif2c, kif3a, kif3b, kif3cb, kif5aa, kif5c,
kif7, map1aa, map1sb, map2, map6a, map6b, map6d1, ndel1a, ndel1b, stard9

Genes annotated directly: enables, IEA; ISS; IBA (4):
- saxo6 (stabilizer of axonemal microtubules 6)
- ska2 (spindle and kinetochore associated complex subunit 2)
- ska1 (spindle and kinetochore associated complex subunit 1)
- apc (APC regulator of WNT signaling pathway)

Complexes and other annotated entities (1):
- CPAP-STIL complex: enables, NAS PMID:22020124

Further genes annotated to more specific terms (6):
- ckap5 (cytoskeleton associated protein 5)
- clip2 (CAP-GLY domain containing linker protein 2)
- clip3 (CAP-GLY domain containing linker protein 3)
- haus4 (HAUS augmin like complex subunit 4)
- numa1 (nuclear mitotic apparatus protein 1)
- tubgcp3 (tubulin gamma complex component 3)

GO term: microtubule binding
Binding to a microtubule, a filament composed of tubulin monomers.
Identifier: GO:0008017
Parent terms: is a tubulin binding
Child terms with annotated genes: microtubule plus-end binding (8); microtubule minus-end binding (6)
